Organism: Rattus norvegicus
Source: Rat Genome Database disease ontology annotations
Evidence codes: ISO sequence orthology

Genes annotated directly (3):
- Gfi1 (growth factor independent 1 transcriptional repressor): ISO from CTD; ISO from OMIM; ISO from ClinVar PMID:12778173
- Hivep2 (HIVEP zinc finger 2): ISO from ClinVar PMID:25741868
- Tek (TEK receptor tyrosine kinase): ISO from ClinVar PMID:25741868

Disease: severe congenital neutropenia 2
An autosomal dominant severe congenital neutropenia that has material basis in heterozygous mutation in the GFI1 gene on chromosome 1p22.1.
Identifier: DOID:0112131
Synonyms: SCN2; severe congenital neutropenia, autosomal dominant 2
Parent terms: is a autosomal dominant severe congenital neutropenia
